Organism: Bos taurus
Source: Gene Ontology annotations
Aspect: biological process
Evidence codes: IEA electronic annotation

Genes annotated directly (1):
- EPO (erythropoietin): involved in, IEA

GO term: negative regulation of erythrocyte apoptotic process
Any process that stops, prevents or reduces the frequency, rate or extent of erythrocyte apoptotic process.
Identifier: GO:1902251
Synonyms: down regulation of erythrocyte apoptotic process; down regulation of RBC apoptotic process; down regulation of red blood cell apoptotic process; down-regulation of erythrocyte apoptotic process; down-regulation of RBC apoptotic process; down-regulation of red blood cell apoptotic process
Parent terms: is a negative regulation of myeloid cell apoptotic process; is a regulation of erythrocyte apoptotic process
Regulates: negatively regulates erythrocyte apoptotic process
